Disease: congenital glaucoma
Species: Homo sapiens
Database: GenCC gene-disease validity submissions
Identifier: MONDO:0020366

Genes (7):
- GPATCH3 (G-patch domain containing 3): limited (autosomal recessive, G2P) PMID:28397860
- THBS1 (thrombospondin 1): strong (autosomal dominant, PanelApp Australia) PMID:36453543
- TEK (TEK receptor tyrosine kinase): supportive (autosomal dominant, Orphanet) PMID:27270174
- CYP1B1 (cytochrome P450 family 1 subfamily B member 1): supportive (autosomal dominant, Orphanet) PMID:21730848
- TCF7L2 (transcription factor 7 like 2): limited (unknown, Ambry Genetics)
- MYOC (myocilin): supportive (autosomal dominant, Orphanet) PMID:15733270 PMID:21168818
- LTBP2 (latent transforming growth factor beta binding protein 2): supportive (autosomal dominant, Orphanet) PMID:19361779
